Organism: Mus musculus
Source: Mouse Genome Informatics, Mammalian Phenotype annotations of single-gene genotypes

Genes whose perturbation gives this phenotype (15):
- Sra1 (steroid receptor RNA activator 1): Sra1<tm1a(EUCOMM)Hmgu>/Sra1<tm1a(EUCOMM)Hmgu> PMID:24675075
- Snrk (SNF related kinase): Snrk<tm1Hxu>/Snrk<+> PMID:29298809
- Clstn3 (calsyntenin 3): Clstn3<tm1b(EUCOMM)Hmgu>/Clstn3<tm1b(EUCOMM)Hmgu> PMID:32382066
- Ncoa3 (nuclear receptor coactivator 3): Ncoa3<tm1Jxu>/Ncoa3<tm1Jxu> PMID:18957541
- Adcy3 (adenylate cyclase 3): Adcy3<Jll>/Adcy3<+> PMID:25329148
- Cmklr2 (chemerin chemokine-like receptor 2): Cmklr2<tm1.1Dgen>/Cmklr2<tm1.1Dgen> PMID:29793502
- Ccdc92 (coiled-coil domain containing 92): Ccdc92<tm1a(KOMP)Mbp>/Ccdc92<tm1a(KOMP)Mbp> PMID:36594018
- Cnot3 (CCR4-NOT transcription complex, subunit 3): Cnot3<tm1.1Tya>/Cnot3<+> PMID:21897366
- Cnot6l (CCR4-NOT transcription complex, subunit 6-like): Cnot6l<tm1Tya>/Cnot6l<tm1Tya> PMID:30926667
- Sertad2 (SERTA domain containing 2): Sertad2<Gt(OST98734)Lex>/Sertad2<Gt(OST98734)Lex> PMID:23291629
- Abhd6 (abhydrolase domain containing 6): Abhd6<tm1a(EUCOMM)Hmgu>/Abhd6<tm1a(EUCOMM)Hmgu> PMID:26997277
- Crhr2 (corticotropin releasing hormone receptor 2): Crhr2<tm1Klee>/Crhr2<tm1Klee> PMID:12746321
- Lncenc1 (long non-coding RNA, embryonic stem cells expressed 1): Lncenc1<em1Smoc>/Lncenc1<em1Smoc> PMID:33059001; Lncenc1<em2Smoc>/Lncenc1<em2Smoc> PMID:33059001
- Pck1 (phosphoenolpyruvate carboxykinase 1, cytosolic): Pck1<tm1.1Lre>/Pck1<tm1.1Lre> PMID:11792850
- Foxa3 (forkhead box A3): Foxa3<tm1Khk>/Foxa3<tm1Khk> PMID:25225406

Phenotype: decreased brown fat cell size
reduction in the size of fat cells from the thermogenic form of adipose tissue
Identifier: MP:0009136
Synonyms: brown adipocyte hypotrophy; brown fat cell hypotrophy; brown lipocyte hypotrophy; decreased brown adipocyte size; decreased brown lipocyte size; reduced brown adipocyte size
Parent terms: is a abnormal brown fat cell size; is a decreased fat cell size
